# regulation of calcium ion transport into cytosol

Organism: Danio rerio
Source: Gene Ontology annotations
Aspect: biological process
Evidence codes: IMP mutant phenotype

Any process that modulates the rate of the directed movement of calcium ions into the cytosol of a cell. The cytosol is that part of the cytoplasm that does not contain membranous or particulate subcellular components.

Genes annotated directly (1):
- desma (desmin a): acts upstream of or within, IMP PMID:33820917

Identifier: GO:0010522
Parent terms: is a regulation of cellular localization; is a regulation of biological quality; is a regulation of calcium ion transmembrane transport
Regulates: regulates calcium ion transport into cytosol
